porphyrin-containing compound biosynthetic process
Schizosaccharomyces pombe, Gene Ontology annotations

The chemical reactions and pathways resulting in the formation of any member of a large group of derivatives or analogs of porphyrin. Porphyrin consists of a ring of four pyrrole nuclei linked each to the next at their alpha positions through a methine group.

Identifier: GO:0006779
Parent terms: is a porphyrin-containing compound metabolic process; is a tetrapyrrole biosynthetic process
Child terms with annotated genes: uroporphyrinogen III biosynthetic process (1); heme biosynthetic process (20)
Aspect: biological process
Evidence codes: IEA electronic annotation

Genes annotated directly: involved in, IEA (5):
- hem12 (uroporphyrinogen decarboxylase Hem12)
- hem13 (coproporphyrinogen III oxidase)
- hem14 (protoporphyrinogen oxidase)
- hem3 (hydroxymethylbilane synthase)
- met8 (siroheme synthase)

Further genes annotated to more specific terms (15):
- aim19 (protein aim19)
- hem25 (glycine transporter Hem25)
- SPOM_SPAC4G8.08 (mitochondrial iron ion transporter)
- etp1 (monooxygenase-ferredoxin fusion protein)
- mrs3 (mitochondrial iron ion transporter)
- tsp0 (tspO-like protein)
- hem1 (5-aminolevulinate synthase)
- hem15 (ferrochelatase Hem15)
- SPOM_SPAP14E8.05C (uncharacterized protein)
- hem2 (porphobilinogen synthase Hem2)
- ymc1 (transporter Ymc1)
- hem4 (uroporphyrinogen-III synthase Ups)
- cox10 (protoheme IX farnesyltransferase)
- fxn1 (frataxin)
- met1 (uroporphyrin methyltransferase)
